Set: Mouse 72 Sst
Species: Mus musculus
Database: Enrichr library Allen Brain Atlas 10x scRNA 2021
Set type: marker genes of a cell type
Resource: https://portal.brain-map.org/

Up-regulated or higher (121):
- 2810001G20Rik (RIKEN cDNA 2810001G20 gene)
- 4930570B17Rik (RIKEN cDNA 4930570B17 gene)
- Abtb1 (ankyrin repeat and BTB domain containing 1)
- Ap4s1 (adaptor-related protein complex AP-4, sigma 1)
- Asxl3 (ASXL transcriptional regulator 3)
- Azi2 (5-azacytidine induced gene 2)
- B230217C12Rik (RIKEN cDNA B230217C12 gene)
- Bad (BCL2-associated agonist of cell death)
- BC030500 (cDNA sequence BC030500)
- Bean1 (brain expressed, associated with Nedd4, 1)
- Bnip3 (BCL2/adenovirus E1B interacting protein 3)
- Borcs7 (BLOC-1 related complex subunit 7)
- Btk (Bruton agammaglobulinemia tyrosine kinase)
- Capn10 (calpain 10)
- Ccdc92 (coiled-coil domain containing 92)
- Cfap36 (cilia and flagella associated protein 36)
- Cib2 (calcium and integrin binding family member 2)
- Coro1c (coronin, actin binding protein 1C)
- Ctnnbip1 (catenin beta interacting protein 1)
- Ctps2 (cytidine 5'-triphosphate synthase 2)
- Cxxc4 (CXXC finger 4)
- Cyfip1 (cytoplasmic FMR1 interacting protein 1)
- Cyld (CYLD lysine 63 deubiquitinase)
- Daam1 (dishevelled associated activator of morphogenesis 1)
- Dhx30 (DExH-box helicase 30)
- Dmac2l (distal membrane arm assembly component 2 like)
- Dnajc18 (DnaJ heat shock protein family (Hsp40) member C18)
- Dnajc19 (DnaJ heat shock protein family (Hsp40) member C19)
- Dnlz (DNL-type zinc finger)
- Dtd1 (D-tyrosyl-tRNA deacylase 1)
- Eef1e1 (eukaryotic translation elongation factor 1 epsilon 1)
- Eif2s3x (eukaryotic translation initiation factor 2, subunit 3, structural gene X-linked)
- Eif3e (eukaryotic translation initiation factor 3, subunit E)
- Eif3j1 (eukaryotic translation initiation factor 3, subunit J1)
- Elapor2 (endosome-lysosome associated apoptosis and autophagy regulator family member 2)
- Eml1 (echinoderm microtubule associated protein like 1)
- Enho (energy homeostasis associated)
- Faim (Fas apoptotic inhibitory molecule)
- Fam110b (family with sequence similarity 110, member B)
- Fam32a (family with sequence similarity 32, member A)
- Fam3c (FAM3 metabolism regulating signaling molecule C)
- Gclm (glutamate-cysteine ligase, modifier subunit)
- Gemin7 (gem nuclear organelle associated protein 7)
- Glce (glucuronyl C5-epimerase)
- Gm14295 (predicted gene 14295)
- Gm14325 (predicted gene 14325)
- Gm14326 (predicted gene 14326)
- Gm16083 (predicted gene 16083)
- Gm28175 (predicted gene 28175)
- GM28285
- Gm29514 (predicted gene 29514)
- Gm45844 (predicted gene 45844)
- Gmds (GDP-mannose 4, 6-dehydratase)
- Gnai2 (G protein subunit alpha i2)
- Gon4l (gon-4 like)
- Gtf3c3 (general transcription factor IIIC, polypeptide 3)
- Hacd1 (3-hydroxyacyl-CoA dehydratase 1)
- Hjurp (Holliday junction recognition protein)
- Hook3 (hook microtubule tethering protein 3)
- Hpf1 (histone PARylation factor 1)
- Ide (insulin degrading enzyme)
- Ifitm10 (interferon induced transmembrane protein 10)
- Inpp1 (inositol polyphosphate-1-phosphatase)
- Kcnmb4os2 (potassium large conductance calcium-activated channel, subfamily M, beta member 4, opposite strand 2)
- Klhl13 (kelch-like 13)
- Laptm4b (lysosomal-associated protein transmembrane 4B)
- Lrrtm1 (leucine rich repeat transmembrane neuronal 1)
- Lztfl1 (leucine zipper transcription factor-like 1)
- Macroh2a1 (macroH2A.1 histone)
- Man2a2 (mannosidase 2, alpha 2)
- Mblac2 (metallo-beta-lactamase domain containing 2)
- Mrpl58 (mitochondrial ribosomal protein L58)
- Mrps10 (mitochondrial ribosomal protein S10)
- Myl6b (myosin, light polypeptide 6B)
- Myo1b (myosin IB)
- Nipal3 (NIPA-like domain containing 3)
- Oprm1 (opioid receptor, mu 1)
- P3h2 (prolyl 3-hydroxylase 2)
- Pcca (propionyl-Coenzyme A carboxylase, alpha polypeptide)
- Pcyt1b (phosphate cytidylyltransferase 1, choline, beta isoform)
- Pgap1 (post-GPI attachment to proteins 1)
- Pigyl (phosphatidylinositol glycan anchor biosynthesis, class Y-like)
- Prpsap1 (phosphoribosyl pyrophosphate synthetase-associated protein 1)
- Psma1 (proteasome subunit alpha 1)
- Retreg1 (reticulophagy regulator 1)
- Rgmb (repulsive guidance molecule family member B)
- Rpgr (retinitis pigmentosa GTPase regulator)
- Samd4 (sterile alpha motif domain containing 4)
- Sarnp (SAP domain containing ribonucleoprotein)
- Sash1 (SAM and SH3 domain containing 1)
- Sema3a (sema domain, immunoglobulin domain (Ig), short basic domain, secreted, (semaphorin) 3A)
- Serf1 (small EDRK-rich factor 1)
- Sfxn1 (sideroflexin 1)
- Sh3kbp1 (SH3-domain kinase binding protein 1)
- Shroom2 (shroom family member 2)
- Shtn1 (shootin 1)
- Slc25a27 (solute carrier family 25, member 27)
- Slc8a3 (solute carrier family 8 (sodium/calcium exchanger), member 3)
- Slmap (sarcolemma associated protein)
- Spats2l (spermatogenesis associated, serine-rich 2-like)
- Spcs2 (signal peptidase complex subunit 2 homolog (S. cerevisiae))
- St8sia4 (ST8 alpha-N-acetyl-neuraminide alpha-2,8-sialyltransferase 4)
- Tbc1d30 (TBC1 domain family, member 30)
- Tbl1x (transducin beta like 1 X-linked)
- Tceal5 (transcription elongation factor A (SII)-like 5)
- Tcp1 (t-complex protein 1)
- Tmed5 (transmembrane p24 trafficking protein 5)
- Tmem121 (transmembrane protein 121)
- Tmem126a (transmembrane protein 126A)
- Tmem160 (transmembrane protein 160)
- Tmem192 (transmembrane protein 192)
- Tmem91 (transmembrane protein 91)
- Tmtc2 (transmembrane and tetratricopeptide repeat containing 2)
- Tnip2 (TNFAIP3 interacting protein 2)
- Ube2d1 (ubiquitin-conjugating enzyme E2D 1)
- Ubxn2b (UBX domain protein 2B)
- Vegfb (vascular endothelial growth factor B)
- Vstm2l (V-set and transmembrane domain containing 2-like)
- Zfp445 (zinc finger protein 445)
- Zfp74 (zinc finger protein 74)
- Zfp931 (zinc finger protein 931)

Down-regulated or lower (7):
- Prkca (protein kinase C, alpha)
- Hcn1 (hyperpolarization activated cyclic nucleotide gated potassium channel 1)
- Nell2 (NEL-like 2)
- Ptk2b (PTK2 protein tyrosine kinase 2 beta)
- Sv2b (synaptic vesicle glycoprotein 2b)
- Dpp10 (dipeptidylpeptidase 10)
- Adcy2 (adenylate cyclase 2)
